DNAJC19
Homo sapiens, Enrichr library BioPlex 2017

Set type: proteins that physically interact with the named protein or belong to its complex
Resource: http://bioplex.hms.harvard.edu/

Genes (13):
- LPAR4 (lysophosphatidic acid receptor 4)
- MFSD8 (major facilitator superfamily domain containing 8)
- P2RX4 (purinergic receptor P2X 4)
- PCDHGB1 (protocadherin gamma subfamily B, 1)
- RANBP6 (RAN binding protein 6)
- SLC15A1 (solute carrier family 15 member 1)
- SLC1A1 (solute carrier family 1 member 1)
- SLC2A12 (solute carrier family 2 member 12)
- SLC37A3 (solute carrier family 37 member 3)
- SLC39A12 (solute carrier family 39 member 12)
- SPACA1 (sperm acrosome associated 1)
- TSPAN5 (tetraspanin 5)
- VNN2 (vanin 2)
